mitotic checkpoint complex
Aspergillus nidulans FGSC A4, Gene Ontology annotations

A multiprotein complex that functions as a mitotic checkpoint inhibitor of the anaphase-promoting complex/cyclosome (APC/C). In budding yeast this complex consists of Mad2p, Mad3p, Bub3p and Cdc20p, and in mammalian cells it consists of MAD2, BUBR1, BUB3, and CDC20.

Identifier: GO:0033597
Synonyms: MCC
Parent terms: is a nuclear protein-containing complex
Aspect: cellular component
Evidence codes: IEA electronic annotation

Genes annotated directly (2):
- ANIA_00814 (protein cdc20): part of, IEA
- ANIA_02511 (spindle checkpoint protein MAD2): part of, IEA
